GO term: regulation of autophagosome assembly
Species: Aspergillus nidulans FGSC A4
Database: Gene Ontology annotations
Description: Any process that modulates the frequency, rate or extent of autophagosome assembly.
Identifier: GO:2000785
Synonyms: regulation of autophagic vacuole assembly; regulation of autophagosome biosynthesis; regulation of autophagosome formation
Parent terms: is a regulation of vacuole organization; is a regulation of organelle assembly
Regulates: regulates autophagosome assembly
Child terms with annotated genes: positive regulation of autophagosome assembly (3)
Aspect: biological process
Evidence codes: IBA biological aspect of ancestor

Genes annotated directly (1):
- ANIA_03752 (putative TBC domain protein): involved in, IBA

Further genes annotated to more specific terms (3):
- cdcA (phosphoprotein phosphatase CDC14)
- ANIA_01545 (protein phosphatase 2A regulatory subunit CDC55)
- ANIA_09467 (protein phosphatase 2A regulatory subunit RTS1)
